Set: testicular leydig cell tumor
Species: Homo sapiens
Database: Harmonizome dataset DISEASES Text-mining Gene-Disease Association Evidence Scores
Set type: disease
Association: gene-disease associations from automated text-mining of biomedical literature
Measurement: association by text-mining

Genes (8):
- HSD3B1 (hydroxy-delta-5-steroid dehydrogenase, 3 beta- and steroid delta-isomerase 1)
- NR5A2 (nuclear receptor subfamily 5 group A member 2)
- HSD17B6 (hydroxysteroid 17-beta dehydrogenase 6)
- STAR (steroidogenic acute regulatory protein)
- CYP21A2 (cytochrome P450 family 21 subfamily A member 2)
- INHA (inhibin subunit alpha)
- POMC (proopiomelanocortin)
- SMUG1 (single-strand-selective monofunctional uracil-DNA glycosylase 1)
